ZFP69 (ZFP69 zinc finger protein)
Homo sapiens, ChEA3 tissue library, lymphatic

Content: genes co-expressed with the factor in samples of this tissue

Co-expressed genes (300):
AC002985.3, CCDC102A, NPM2, KLHDC1, RP11-1012A1.4, ATRIP, RP11-793H13.10, TOP6BL, SPAG4, HAUS8, PFN4, RP11-296A16.1, AMPD1, PABPN1L, RP11-497J7.2, IGHV5-51, RP5-874C20.8, DEFB124, EPO, TH, ARPC4-TTLL3, RP11-730G20.2, MYL2, INMT-MINDY4, S100A6,
RP11-146E13.5, EIF2D, MCF2, IGLV8-61, TRAV16, RASGEF1C, CAPRIN2, RPL28, ASIP, ZNF833P, FRMPD4, NELFCD, VASP, S100A9, SPA17, DRC10, ZNF461, CTU1, RP11-578F21.6, SPMIP6, SLN, LYG1, C7, TTLL11, FGF16,
MKX, ZBTB17, PGC, SMIM5, SUGP1, TMEM255A, WASHC3, CD81, NAT9, SYN1, UNC45B, PPP1R3F, RPS16, ZNF18, HFM1, ZFP91-CNTF, AQP11, RNF130, QPCTL, LA16C-60H5.7, TMEM171, PIWIL4, TMIGD3, FAIM2, PTPRN,
PMF1-BGLAP, GLYATL2, SWSAP1, RNF25, TMEM59, AUP1, PRKN, PARP6, IRX6, MAP7D1, ILKAP, RARRES2, ZNF202, RP11-286N22.8, TRAV8-2, UBE2M, CFAP46, GKAP1, ZFP37, ZRANB3, KCNQ4, PSMC3IP, EFHB, TEX264, EBF3,
LRRC23, STRN3, DNAAF11, MYF6, ZNF607, CEACAM21, IFT81, TRIM63, STX4, SFTPA1, PSD, UNC5A, PCYT1B, EIF1, CCDC138, ACTR5, EFCC1, MTIF3, CHURC1-FNTB, ANKZF1, LGALS12, FANCE, AC007192.4, MAP1LC3C, MFGE8,
MARK2, FCN3, LOC102724594, OSGIN2, HDDC2, GFAP, C3, TMCO6, BEGAIN, RNF135, KCNK2, RNF167, ADGRB3, OSMR, ZNF823, CEP19, SYCP3, METTL9, AMPH, TNNT2, ZNF34, HELQ, SF3B2, TDRD3, SGSM3,
XPNPEP2, CTD-2369P2.10, TSLIG2, ATP5MF-PTCD1, FUBP3, PRPH, TNNI1, ITPK1, ACTN2, CAND2, P2RY2, ING4, AC004386.4, PPP1R42, CLASRP, AIRIM, CDC16, DALRD3, PRMT1, RP11-77K12.1, SH3GL1P3, NHEJ1, MBD2, ANKS1B, COL28A1,
TREM2, ALOX15B, NLE1, ACAP1, SPAG7, SLC4A1AP, TTYH1, TRIM9, CLEC4F, PSME1, SDCBP, TRDN, HSP90AA4P, RP3-369A17.6, NFX1, MUTYH, BATF2, RP11-343C2.11, CCDC154, MIOS, TJAP1, RAP1A, TM9SF3, COP1, RTN2,
ANXA11, SPIN2A, RP11-10F11.4, RP11-10A7.1, RP11-397A15.4, MED13P1, BRD9P1, TAAR7P, RP11-556G22.1, CARMIL3, HIGD1AP5, CTD-2007F2.1, SEPTIN14P21, TRA2A, AIMP1, ZNF572, HMGN1P34, RP11-213N20.1, RP11-677O4.5, GS1-466O4.5, KB-1125A3.14, CTC-369M3.1, DNM1P24, TRDJ1, TRIM60P11Y,
RP11-760D2.12, PLCG1, RPL21P38, CNGB1, MYBPC2, DBIP1, RP1-232L24.1, RP11-817O13.1, RP11-161P17.2, OR10AF1P, TOMM22P3, FXYD6-FXYD2, RCC2P2, SNRPGP6, RP11-406A20.5, RP11-175I6.1, DEFB108A, RP11-160K17.1, RPL37P4, HSFY5P, ZNF114P1, GAPDHP57, RP11-107P7.1, RP11-170L9.1, RP11-500G9.1,
USP9YP30, NDUFB4P4, RP5-1051D14.2, RP11-433B3.1, OPTN, VIP, RPS21P8, RP11-359P14.3, RP11-360K13.2, AP000567.27, CSN1S2AP, IGLVI-38, LA16C-2F2.5, RP11-665C14.1, USP9YP6, OFD1P16Y, AC008173.1, RPL23AP54, RPS27P5, RP1-90J20.10, CYCSP30, NAP1L1, KRT18P53, KRTAP19-10P, MRPS35P2,
PRAMEF26, TRIM60P9Y, HIGD1AP2, RP11-502F1.2, RP11-429G17.2, TPMTP4, RP11-639F1.1, RP11-564H18.1, AC105443.2, SLC25A18P1, UBE2V1P4, RP11-137F15.1, CTD-2526A2.5, OOSP1P1, RP11-101E5.2, AC006160.8, RP11-132E11.3, XXYAC-YR12DB5.1, RP11-1081L13.5, AC009491.2, AC063976.2, AP000244.11, IGHVIII-5-1, IGLVI-42, RP1-91N13.1
